Gene list: Pancreatic Ductal Stem cell:Pancreas
Species: Homo sapiens
Database: Enrichr library CellMarker Augmented 2021
Set type: marker genes of a cell type
Resource: http://biocc.hrbmu.edu.cn/CellMarker/

Genes (100):
PRSS3P2 EPCAM SCGN EHF DSP TMPRSS2 SCGB2A1 OVOL2 SLC44A4 SMIM22 B3GNT3 PNLIP S100A14 FXYD3 CEACAM7 GCG CBLC CELA3A GOLT1A CLDN7 TFF1 AGR3 REG1A EPS8L3 ESRP1
RBBP8NL LAD1 CDH1 FOXA2 PRSS2 KIF12 C1orf210 TTC39A REG1B LAMC2 MS4A8 RAB25 CLDN3 PRR15 PRR15L CGN HEPACAM2 ELF3 REG3A TMEM54 SPINK1 RNF186 CFC1 RFX6 REG3G
C11orf52 GPR119 CPA1 SOWAHB AP1M2 UCN3 KRT19 PRSS1 TSPAN1 SST TSPAN8 IL20RA CTRB2 ACE2 KRT8 KRT20 CLDN4 SLC44A3 MUC13 SYCN PPY PDX1 GUCA2A USH1C CTRB1
TFF3 KRT18 MISP ARHGEF16 INS C1orf116 PKP3 TMEM61 ENTPD8 TM4SF4 AGR2 CAPN13 IRF6 IL22RA1 DUOXA2 PRSS22 MAL2 GRB7 PNLIPRP2 CRYBA2 PRSS8 CPA2 TMEM125 RAB17 KCNK16
